# SHCBP1

Organism: Homo sapiens
Source: Harmonizome dataset NURSA Protein-Protein Interactions
Set type: interacting protein
Association: protein-protein associations by co-occurrence of proteins in complexes recovered using IP-MS
Measurement: protein complex by immuno-precipitation followed by mass spectrometry

SHC SH2-domain binding protein 1.  (NCBI Entrez Gene Database, 79801)

Genes (7):
- MED17 (mediator complex subunit 17)
- MED24 (mediator complex subunit 24)
- KIF23 (kinesin family member 23)
- ZSWIM8 (zinc finger SWIM-type containing 8)
- MAPRE3 (microtubule associated protein RP/EB family member 3)
- RBM12 (RNA binding motif protein 12)
- PRG4 (proteoglycan 4)

Link: http://www.ncbi.nlm.nih.gov/gene/79801
